# menorrhagia

Organism: Homo sapiens
Source: Harmonizome dataset HPO Gene-Disease Associations
Set type: phenotype
Association: gene-phenotype associations by mapping disease genes to disease phenotypes
Measurement: association by data aggregation

Excessive uterine bleeding during MENSTRUATION. (Experimental Factor Ontology, EFO_0003945)

Genes (17):
F10, F2, F5, F7, GP1BA, GP1BB, GP6, GP9, ITGA2B, ITGB3, MCFD2, MYH9, NBEAL2, PLAU, PRLR, SERPINE1, VWF

Link: http://compbio.charite.de/hpoweb/showterm?id=HP:0000132
